# PMC3088722__F6

Organism: Homo sapiens
Source: Harmonizome dataset PFOCR Pathway Figure Associations 2024
Set type: pathway
Association: protein-pathway associations extracted from figures in published literature
Measurement: association by literature curation

Latent Pro-Survival Function for the Mir-290-295 Cluster in Mouse Embryonic Stem Cells (Pathway Figure Optical Character Recognition, )

Genes (29):
- ERCC3 (ERCC excision repair 3, TFIIH core complex helicase subunit)
- BIRC6 (baculoviral IAP repeat containing 6)
- KDM2B (lysine demethylase 2B)
- PEG3 (paternally expressed 3)
- CDKN1A (cyclin dependent kinase inhibitor 1A)
- CRADD (CARD and death domain containing adaptor protein)
- TP53INP1 (tumor protein p53 inducible nuclear protein 1)
- ZBTB17 (zinc finger and BTB domain containing 17)
- CLIC4 (CLIC family member 4)
- CDKN2D (cyclin dependent kinase inhibitor 2D)
- TGFBI (transforming growth factor beta induced)
- RBL2 (RB transcriptional corepressor like 2)
- NDN (necdin, MAGE family member)
- BRF1 (BRF1 general transcription factor IIIB subunit)
- EI24 (EI24 autophagy associated transmembrane protein)
- PRIM2 (DNA primase subunit 2)
- PTP4A3 (protein tyrosine phosphatase 4A3)
- CCNG1 (cyclin G1)
- SCMH1 (Scm polycomb group protein homolog 1)
- CTCF (CCCTC-binding factor)
- CDK4 (cyclin dependent kinase 4)
- DDB2 (damage specific DNA binding protein 2)
- TP53 (tumor protein p53)
- GAS2 (growth arrest specific 2)
- TBX2 (T-box transcription factor 2)
- LATS2 (large tumor suppressor kinase 2)
- ZNF346 (zinc finger protein 346)
- CKS1B (CDC28 protein kinase regulatory subunit 1B)
- CASP2 (caspase 2)

Study: PMC3088722
Link: https://pfocr.wikipathways.org/figures/PMC3088722__F6.html
